regulation of cellular response to hypoxia
Homo sapiens, miEAA, miRPathDB GO Biological process mature

microRNAs (2):
hsa-miR-183-5p hsa-miR-125a-5p
